Organism: Danio rerio
Source: ZFIN single-gene phenotypes, by affected structure or process
Aspect: zebrafish anatomy

Genes whose perturbation gives this phenotype (1):
- prpf31 (PRP31 pre-mRNA processing factor 31 homolog (yeast)): (mitotic spindle morphology) prpf31<hzu12/hzu12> ZDB-PUB-210123-13

Further genes annotated to more specific terms (151):
hmx3a, pou5f3, clec16a, fbxw7, mak16, nos1, arap3, gnai2a, tfec, gipc1, dnmt1, mmp13b, adtrp1, urb2, tnnt2a, vrk1, nrp2a, trpv4, dre-mir-182, gnl3, rpl5a, dlc, mib1, ncor2, aggf1,
trim69, iqsec1a, efnb1, foxf1, ltv1, mfge8a, myo6a, pcgf5a, wnt9a, camsap2b, glra4a, eftud2, vhl, ptgs1, chmp1a, irf4a, dld, hdac9b, slco1c1, cbl, mcm10, ogg1, pes1, runx1, hcfc1b,
ifngr1, socs1a, kdm1a, ppp1r12a, ifng1, ptger3, dll4, tal1, ikzf1, eif2b5, kif11, etv6, grb2b, snrkb, hoxc9a, klf6a, itga4, f2r, chtf18, vcam1b, scn1lab, mir126a, flt4, isl2a, sart3,
ptgs2a, rad51, jam3b, ptger2a, npas4l, etsrp, hcfc1a, marchf2, racgap1, dkc1, ism1, ddx46, nipblb, g6pc3, rps19, nomo, mir142a, rab5c, tgfb1b, akt1, emilin1a, cpsf1, prkci, sufu, pttg1ipb,
gba1, isl1a, tmem88a, ptpn6, zbtb17, tbl3, stab2, etv5a, tbx16, hey1, vegfc, myb, iqsec1b, junbb, junba, foxi1, clocka, sfrp5, tcf7l1b, hlx1, zdhhc15b, sdc4, pdcd2, stab1, wnt16,
gpr183a, notch3, cdkn2aip, nova2, ephb3b, svep1, mafba, dtx1, nedd4a, drc9, ackr5, myef2, ptger4a, epas1b, osr1, mcamb, naca, uhi, prox1a, smox, sox18, gfi1b, hepacama, cdk10, max,
lamb1a

Phenotype: multi fate stem cell
A stem cell that can give rise to mulitple lineages of cells.
Identifier: ZFA:0009020
Synonyms: multipotent stem cell
Parent terms: is a somatic stem cell
Child terms with annotated genes: epidermal stem cell (2); hematopoietic stem cell (66); neuronal stem cell (40); angioblastic mesenchymal cell (13); lymphangioblast (29); hepatoblast (3)
